Organism: Danio rerio
Source: Alliance of Genome Resources disease annotations
Evidence codes: IEA electronic annotation

Associated genes (1):
- emp2 (epithelial membrane protein 2): implicated via orthology, IEA based on EMP2 (Hsa)

Disease: nephrotic syndrome type 10
A familial nephrotic syndrome characterized by early childhood onset that has material basis in homozygous or compound heterozygous mutation in the EMP2 gene on chromosome 16p13.
Identifier: DOID:0080386
Synonyms: NPHS10
Parent terms: is a autosomal recessive disease; is a familial nephrotic syndrome
